Gene set: polar body defective early emb WBPhenotype:0001147
Species: Caenorhabditis elegans
Database: WormEnrichr library Phenotypes WormBase 2018
Set type: genes associated with a phenotype

Genes (31):
air-1, air-2, aspm-1, cdk-1, cks-1, cogc-6, cyb-1, cyb-2.1, cyb-2.2, cyb-3, cyp-31A2, F33D11.10, klp-10, klp-16, klp-18, lin-5, mei-1, mel-28, mesp-1, mtr-4, ptr-2, puf-3, rab-6.1, rga-3, ruvb-1,
ruvb-2, skr-1, skr-2, taf-5, tbg-1, vrk-1
